Set: MBD3L1
Species: Homo sapiens
Database: Enrichr library BioPlex 2017
Set type: proteins that physically interact with the named protein or belong to its complex
Resource: http://bioplex.hms.harvard.edu/

Genes (19):
- BCL11A (BCL11 transcription factor A)
- BEND7 (BEN domain containing 7)
- CDK2AP1 (cyclin dependent kinase 2 associated protein 1)
- CHD3 (chromodomain helicase DNA binding protein 3)
- CHD4 (chromodomain helicase DNA binding protein 4)
- GATAD2A (GATA zinc finger domain containing 2A)
- GATAD2B (GATA zinc finger domain containing 2B)
- HDAC1 (histone deacetylase 1)
- HDAC2 (histone deacetylase 2)
- MTA1 (metastasis associated 1)
- MTA2 (metastasis associated 1 family member 2)
- MTA3 (metastasis associated 1 family member 3)
- RBBP4 (RB binding protein 4, chromatin remodeling factor)
- RBBP7 (RB binding protein 7, chromatin remodeling factor)
- ZBTB2 (zinc finger and BTB domain containing 2)
- ZNF219 (zinc finger protein 219)
- ZNF296 (zinc finger protein 296)
- ZNF423 (zinc finger protein 423)
- ZNF521 (zinc finger protein 521)
